Organism: Saccharomyces cerevisiae
Source: YeastCyc, ConsensusPathDB

Genes (1):
PIS1

Pathway: phosphatidylinositol biosynthesis II (eukaryotes)
